Organism: Homo sapiens
Source: ChEA3 tissue library, urinary
Content: genes co-expressed with the factor in samples of this tissue

Co-expressed genes (300):
IGKV2OR2-10, ALPG, THEM6, WNT10A, SLC29A3, POU2AF2, VGLL1, RBBP8NL, TJP3, CNNM4, CAPN1, MB, PPP1R3D, SACK1H, MYH14, CLIC3, C6orf132, WNT7B, TRIM16, MISP, RNPEP, KRT19, ELF3, OVOL2, PTGES,
HSD17B1P1, RIPK4, CDC42BPG, ARSH, PLXNA1, CORO2A, ALOX15, PRSS22, ARHGAP23, NHSL3, MMEL1, RP13-766D20.1, UNC93B1, SREBF1, TEKT5, SPINT1, MSX2, FGD3, NTF4, RP11-34P13.16, GPR78, S100P, PKP3, RAI1, SOX21,
NECTIN1, IER5, RP11-81M19.3, PRICKLE3, PDLIM1, RARG, SLC49A4, PTGER4, LPCAT4, OTUD1, RP11-706C16.13, CCL17, UPK1B, LAMA5, SMIM22, KRT3, EDARADD, FOXO6, TMC6, RNF223, TRIM31, GRIN2D, DIPK2A, RP11-757F18.3, KRT13,
ACTL10, ZNF385A, LY6E, RAP2B, ALPP, P2RY2, TRIM29, FOXA1, CRACDL, PROM2, TINCR, B3GALT4, TOM1L2, PCNX3, EPN3, FSCN2, SAMD9, AVPI1, RAB25, RP11-326L17.1, CH507-42P11.2, DGKQ, PEDS1-UBE2V1, VILL, MICALL1,
TNFRSF21, RP11-253M7.3, TTC22, CLDN4, RP11-719K4.3, GALNT2, BCL9L, PVRIG2P, JUP, FOXQ1, RP11-205A8.3, PTPRU, TRAFD1, SPINT2, GALNT3, MUC20, SRMS, SRC, PANX2, RP11-298A10.2, NXPH4, DTX2, KRT7, PHLDA3, CTB-60B18.22,
GATA3, CDC50B, GID8, BBLN, ABCA7, ZDHHC5, MPRIP, CIMAP2, OSR2, SIK1, CGB7, MAPK13, FAM110A, CALHM3, LSR, GRHL2, FUT3, HNRNPA1P33, DTX4, IDH1, IGFL1P1, SH3BP1, CNN2P1, UPK3B, GPR87,
SCRIB, CYSRT1, SERINC2, TNFAIP2, CSTB, PCDH1, GMIP, PABPC1, SLC16A8, GIPC1, TACSTD2, GALNT12, LPAR5, ARHGAP27, DNAJC5, STS, MROH6, MARK2, RHOV, ANXA11, PPP6R1, MBOAT7, CPZ, PLEKHS1, RP11-1166P10.1,
SLC37A1, ESRP2, TGM5, KCNK7, ITGB4, IFNL3P1, ESRP1, LYPD3, RP11-565P22.6, OSBP2, PLEKHH3, GKN1, LY6D, ADORA2B, CEP170B, BIK, RP11-311H10.7, LOC440461, CACNG4, LRP11, RGS19, PPL, DUXAP2, EN1, NAPRT,
BNIP5, ALDH1A3, GPC1, WFS1, PIK3C2B, PROKR2, RP11-404P21.8, S100A5, RP11-598D12.4, FXYD3, GNA15, RP11-544M22.13, RNPEPL1, PACSIN3, CHMP4C, PLEKHF2, LGALS9C, OR4K7P, GMDS, BATF, CRYBG2, EPHA1, AC093162.5, PLCD3, TRAF4,
HS6ST3, RHBDL2, KAZALD1, LTB4R2, COMT, TTC9, KRT9, AGR3, WNT6, CBLC, TBC1D2, FBLN1, KCNN4, PDX1, ADRM1, RNF225, RNF151, SLC44A2, RP11-350O14.18, OVOL1, ZNF750, PRR15, YTHDF1, CDH1, LIMK2,
RP11-529A4.7, TMEM184A, RP11-64D22.5, BCAP31, PPP1R13L, CNKSR1, ST14, SLC45A3, LHX5, MICAL2, CH17-296N19.1, OSTF1, INAVA, CTD-2514C3.1, TNFRSF1A, KRT17P1, VSIR, CEBPA, REEP4, CTB-60B18.23, TRIM62, KRT80, RIOK3, AP1B1, ZBTB42,
MFSD1, TMBIM1, ABHD16B, DGAT1, TMC4, AC010184.1, SEPTIN9, DLK2, EVPL, PRICKLE4, PRMT2IP, DQX1, DEFB119, CACNG6, BICDL2, GJD3, CH17-431G21.1, IRF6, PTK6, PLXNB2, PLCB3, LRATD1, DUSP5, SIRT7, SEPTIN8

Transcription factor: TFAP2C (transcription factor AP-2 gamma)
